microRNA set: Hypertension
Species: Homo sapiens
Database: miEAA, miRWalk Diseases mature

microRNAs (8):
- hsa-miR-124-3p
- hsa-miR-135a-5p
- hsa-miR-155-5p
- hsa-miR-17-5p
- hsa-miR-19a-3p
- hsa-miR-19b-3p
- hsa-miR-20a-5p
- hsa-miR-92a-3p
